Intolerant of heat
Homo sapiens, DisGeNET, all sources

UMLS: C0231274
Class: Pathologic Function

Score 0.1 to 0.3 (19):
- EDA (ectodysplasin A)
- ENG (endoglin)
- ITPR2 (inositol 1,4,5-trisphosphate receptor type 2)
- KRT14 (keratin 14)
- NFKBIA (NFKB inhibitor alpha)
- MAP2K1 (mitogen-activated protein kinase kinase 1)
- MAP2K2 (mitogen-activated protein kinase kinase 2)
- CDK13 (cyclin dependent kinase 13)
- CLDN10 (claudin 10)
- EDAR (ectodysplasin A receptor)
- MORC2 (MORC family CW-type zinc finger 2)
- STRN4 (striatin 4)
- MBTPS2 (membrane bound transcription factor peptidase, site 2)
- FKRP (fukutin related protein)
- UBA5 (ubiquitin like modifier activating enzyme 5)
- ORAI1 (ORAI calcium release-activated calcium modulator 1)
- SHANK3 (SH3 and multiple ankyrin repeat domains 3)
- EDARADD (EDAR associated via death domain)
- NPHP3-ACAD11 (NPHP3-ACAD11 readthrough (NMD candidate))
